Cephalophus harveyi: curated Gene Ontology annotations
Source: UniProt-GOA
Evidence codes: ISS sequence or structural similarity

mitochondrial inner membrane (cellular component, GO:0005743)
- MT-CYB (Cytochrome b): located in, ISS
